Organism: Homo sapiens
Source: Harmonizome dataset GO Biological Process Annotations 2015
Set type: biological process

Genes (25):
LEP, TAC4, OPRK1, APOA5, APOA2, TFF2, CRH, TAC1, ADRB1, OXT, APOA1, NR1H3, AQP1, UCN, FGF10, SGK1, ABCG5, NEUROD1, TACR1, NR1H2, WNK4, SLC22A5, ABCG8, OXTR, GHSR

Gene list: regulation of digestive system process
Any process that modulates the frequency, rate or extent of a digestive system process, a physical, chemical, or biochemical process carried out by living organisms to break down ingested nutrients into components that may be easily absorbed and directed into metabolism. (Gene Ontology, GO_0044058)
Link: http://amigo.geneontology.org/amigo/term/GO:0044058
